Organism: Rattus norvegicus
Source: miEAA, GO Annotations indirect mature

microRNAs (1):
rno-miR-124-3p

microRNA set: positive regulation of ovarian follicle development (GO:2000386)
